GO term: response to laminar fluid shear stress
Species: Macaca mulatta
Database: Gene Ontology annotations
Description: Any process that results in a change in state or activity of a cell or an organism (in terms of movement, secretion, enzyme production, gene expression, etc.) as a result of a laminar fluid shear stress stimulus. Laminar fluid flow is the force acting on an object in a system where the fluid is moving across a solid surface in parallel layers. As an example, laminar shear stress can be seen where blood flows against the luminal side of blood vessel walls.
Identifier: GO:0034616
Parent terms: is a response to fluid shear stress
Child terms with annotated genes: cellular response to laminar fluid shear stress (13)
Aspect: biological process
Evidence codes: IEA electronic annotation

Genes annotated directly (3):
- SMAD7 (SMAD family member 7): involved in, IEA
- SMAD6 (SMAD family member 6): involved in, IEA
- ABCA1 (ATP binding cassette subfamily A member 1): involved in, IEA

Further genes annotated to more specific terms (13):
ADCY1, ADCY2, ADCY3, ADCY4, ADCY5, ADCY6, ADCY7, ADCY8, ADCY9, KLF2, KLF4, MAPK7, NFE2L2
